# negative regulation of short-term neuronal synaptic plasticity

Organism: Mus musculus
Source: Gene Ontology annotations
Aspect: biological process
Evidence codes: IMP mutant phenotype

A process that decreases short-term neuronal synaptic plasticity, the ability of neuronal synapses to change in the short-term as circumstances require. Short-term neuronal synaptic plasticity generally involves increasing or decreasing synaptic sensitivity.

Genes annotated directly (1):
- Syt4 (synaptotagmin IV): involved in, IMP (occurs in hippocampal formation) PMID:15390175

Identifier: GO:0048174
Synonyms: down regulation of short-term neuronal synaptic plasticity; down-regulation of short-term neuronal synaptic plasticity; downregulation of short-term neuronal synaptic plasticity
Parent terms: is a regulation of short-term neuronal synaptic plasticity; is a negative regulation of neurogenesis
